# chemosensory neuron

Organism: Caenorhabditis elegans
Source: Alliance of Genome Resources curated wild-type expression
Further genes annotated only to more specific terms: 673

neuron that senses soluable chemicals

Genes expressed here (8):
- gtr-1 (G_PROTEIN_RECEP_F1_2 domain-containing protein): (Nematoda Life Stage, in situ reporter) PMID:23554491
- ins-35 (INSulin related): (larva Ce, in situ reporter) PMID:26838180
- kqt-3 (Potassium voltage-gated channel subfamily KQT member 1): (Nematoda Life Stage, in situ reporter) PMID:15797864
- lin-52 (Protein lin-52): (Nematoda Life Stage, in situ reporter) PMID:18284693
- nhr-41 (Nuclear Hormone Receptor family;Nuclear hormone receptor E75;Nuclear receptor): (Nematoda Life Stage, in situ reporter) PMID:14738886
- nhr-6 (Nuclear hormone receptor family member nhr-6): (Nematoda Life Stage, in situ reporter) PMID:14738886
- odr-4 (Odorant response abnormal protein 4): (Nematoda Life Stage, in situ reporter) PMID:9590179
- oxy-5 (uncharacterized protein): (Nematoda Life Stage, in situ reporter) PMID:21156009

Identifier: WBbt:0005837
Parent terms: is a sensory neuron
Child terms with annotated genes: IL2 neuron (79); ADF (120); ADL (192); ASE (181); ASG (99); ASH (167); ASI (262); ASJ (144); ASK (177); PHA (161); PHB (158)
